Organism: Homo sapiens
Source: Probes & Drugs

Targets (4):
- CYP2C9 (cytochrome P450 family 2 subfamily C member 9): biochemical pActivity 4.2
- MAPK11 (mitogen-activated protein kinase 11): inhibitor; biochemical pActivity 6.97
- MAPK14 (mitogen-activated protein kinase 14): inhibitor; biochemical pActivity 7.64
- MAPKAPK2 (MAPK activated protein kinase 2): inhibitor; biochemical pActivity 7.1

Compound: GW868318
